Organism: Homo sapiens
Source: DSigDB
Evidence: kinase inhibitor profiling, Roche panel

Targets (6):
- DYRK1B (dual specificity tyrosine phosphorylation regulated kinase 1B): Ki 10.0 nM
- CDK8 (cyclin dependent kinase 8): Ki 10.0 nM
- PKN2 (protein kinase N2): Ki 5.01187 nM
- CLK4 (CDC like kinase 4): Ki 3.98107 nM
- CDK9 (cyclin dependent kinase 9): Ki 10.0 nM
- CDC7 (cell division cycle 7): Ki 2.51189 nM

Compound: PHA-767491
